Ppp6r3
Mus musculus, miEAA, miRTarBase mature

microRNAs (2):
- mmu-miR-301b-3p
- mmu-miR-340-5p
